Psychomotor regression-oculomotor apraxia-movement disorder-nephropathy syndrome ORPHA:505242
Homo sapiens, Enrichr library Orphanet Augmented 2021

Set type: genes associated with a disease
Resource: http://www.orphadata.org/

Genes (101):
- ARL1 (ARF like GTPase 1)
- ARL6 (ARF like GTPase 6)
- ARPP19 (cAMP regulated phosphoprotein 19)
- ATP2C1 (ATPase secretory pathway Ca2+ transporting 1)
- BMPR1A (bone morphogenetic protein receptor type 1A)
- BPNT2 (3'(2'), 5'-bisphosphate nucleotidase 2)
- BTBD1 (BTB domain containing 1)
- CAND1 (cullin associated and neddylation dissociated 1)
- CANX (calnexin)
- CEP70 (centrosomal protein 70)
- CFAP97 (cilia and flagella associated protein 97)
- CLCN3 (Cl-/H+ antiporter 3)
- CLDN12 (claudin 12)
- CLOCK (clock circadian regulator)
- CLTC (clathrin heavy chain)
- COG6 (component of oligomeric golgi complex 6)
- COPS2 (COP9 signalosome subunit 2)
- CUL5 (cullin 5)
- DCTN4 (dynactin subunit 4)
- DCUN1D4 (defective in cullin neddylation 1 domain containing 4)
- DHX29 (DExH-box helicase 29)
- DLD (dihydrolipoamide dehydrogenase)
- DNM1L (dynamin 1L)
- DOCK7 (dedicator of cytokinesis 7)
- DPY19L4 (dpy-19 like 4)
- DYNC2LI1 (dynein cytoplasmic 2 light intermediate chain 1)
- ERI2 (ERI1 exoribonuclease family member 2)
- EXOC5 (exocyst complex component 5)
- EXTL2 (exostosin like glycosyltransferase 2)
- FKTN (fukutin)
- G3BP2 (G3BP stress granule assembly factor 2)
- GFM1 (G elongation factor mitochondrial 1)
- GFPT1 (glutamine--fructose-6-phosphate transaminase 1)
- GRSF1 (G-rich RNA sequence binding factor 1)
- GUF1 (GTP binding elongation factor GUF1)
- HACD3 (3-hydroxyacyl-CoA dehydratase 3)
- HBS1L (HBS1 like translational GTPase)
- HECTD1 (HECT domain E3 ubiquitin protein ligase 1)
- HLTF (helicase like transcription factor)
- IBTK (inhibitor of Bruton tyrosine kinase)
- IFT81 (intraflagellar transport 81)
- IPO7 (importin 7)
- KCTD3 (potassium channel tetramerization domain containing 3)
- KIF5B (kinesin family member 5B)
- KTN1 (kinectin 1)
- LARP4 (La ribonucleoprotein 4)
- LARS1 (leucyl-tRNA synthetase 1)
- LRPPRC (leucine rich pentatricopeptide repeat containing)
- MAP4K3 (mitogen-activated protein kinase kinase kinase kinase 3)
- MATR3 (matrin 3)
- MIB1 (MIB E3 ubiquitin protein ligase 1)
- MRPL42 (mitochondrial ribosomal protein L42)
- MTREX (Mtr4 exosome RNA helicase)
- NARS1 (asparaginyl-tRNA synthetase 1)
- NCKAP1 (NCK associated protein 1)
- NDUFA5 (NADH:ubiquinone oxidoreductase subunit A5)
- NDUFS1 (NADH:ubiquinone oxidoreductase core subunit S1)
- NUCKS1 (nuclear casein kinase and cyclin dependent kinase substrate 1)
- NUDT21 (nudix hydrolase 21)
- OCIAD1 (OCIA domain containing 1)
- OPA1 (OPA1 mitochondrial dynamin like GTPase)
- PALS1 (protein associated with LIN7 1, MAGUK p55 family member)
- PANK3 (pantothenate kinase 3)
- PGM3 (phosphoglucomutase 3)
- PREPL (prolyl endopeptidase like)
- PRKCI (protein kinase C iota)
- PTPN11 (protein tyrosine phosphatase non-receptor type 11)
- RCN2 (reticulocalbin 2)
- RPRD1A (regulation of nuclear pre-mRNA domain containing 1A)
- SCAMP1 (secretory carrier membrane protein 1)
- SCOC (short coiled-coil protein)
- SELENOI (selenoprotein I)
- SKIC3 (SKI3 subunit of superkiller complex)
- SLC25A46 (solute carrier family 25 member 46)
- SLC30A9 (solute carrier family 30 member 9)
- SMARCA5 (SNF2 related chromatin remodeling ATPase 5)
- SMARCAD1 (SNF2 related chromatin remodeling ATPase with DExD box 1)
- SPIN1 (spindlin 1)
- SRP9 (signal recognition particle 9)
- STAU2 (staufen double-stranded RNA binding protein 2)
- SUCLA2 (succinate-CoA ligase ADP-forming subunit beta)
- TCAF1 (TRPM8 channel associated factor 1)
- TM9SF3 (transmembrane 9 superfamily member 3)
- TMEM184C (transmembrane protein 184C)
- TMTC3 (transmembrane O-mannosyltransferase targeting cadherins 3)
- TNPO1 (transportin 1)
- TOMM20 (translocase of outer mitochondrial membrane 20)
- TOMM70 (translocase of outer mitochondrial membrane 70)
- TRUB1 (TruB pseudouridine synthase family member 1)
- UBE2V2 (ubiquitin conjugating enzyme E2 V2)
- UBE3A (ubiquitin protein ligase E3A)
- USO1 (USO1 vesicle transport factor)
- USP46 (ubiquitin specific peptidase 46)
- VEZT (vezatin, adherens junctions transmembrane protein)
- VPS35 (VPS35 retromer complex component)
- ZBTB41 (zinc finger and BTB domain containing 41)
- ZC3H14 (zinc finger CCCH-type containing 14)
- ZFR (zinc finger RNA binding protein)
- ZMYM4 (zinc finger MYM-type containing 4)
- ZNF644 (zinc finger protein 644)
- ZZZ3 (zinc finger ZZ-type containing 3)
